Organism: Mus musculus (genes given as human orthologs)
Source: Harmonizome dataset MPO Gene-Phenotype Associations
Set type: phenotype
Association: gene-phenotype associations from phenotyping studies of knockout mice
Measurement: association by various assays depending on phenotype

Genes (26):
- ADCY8 (adenylate cyclase 8)
- ATAD1 (ATPase family AAA domain containing 1)
- CALY (calcyon neuron specific vesicular protein)
- CD247 (CD247 molecule)
- CNR1 (cannabinoid receptor 1)
- DAGLA (diacylglycerol lipase alpha)
- DPYSL5 (dihydropyrimidinase like 5)
- DRD2 (dopamine receptor D2)
- GNAQ (G protein subunit alpha q)
- GRIA1 (glutamate ionotropic receptor AMPA type subunit 1)
- GRIA2 (glutamate ionotropic receptor AMPA type subunit 2)
- GRID2 (glutamate ionotropic receptor delta type subunit 2)
- GRIN2B (glutamate ionotropic receptor NMDA type subunit 2B)
- IQSEC1 (IQ motif and Sec7 domain ArfGEF 1)
- LEPR (leptin receptor)
- NLGN3 (neuroligin 3)
- NOS1 (nitric oxide synthase 1)
- PARK7 (Parkinsonism associated deglycase)
- PICK1 (protein interacting with PRKCA 1)
- PLAT (plasminogen activator, tissue type)
- PPP1R9B (protein phosphatase 1 regulatory subunit 9B)
- PRKACB (protein kinase cAMP-activated catalytic subunit beta)
- RARB (retinoic acid receptor beta)
- RYR3 (ryanodine receptor 3)
- SORCS3 (sortilin related VPS10 domain containing receptor 3)
- SPRED1 (sprouty related EVH1 domain containing 1)

Set: absent long term depression
lack of the normal, persistent activity-dependent decrease in synaptic efficacy between neurons, often following slow, weak stimulation of CA1 neurons (Mammalian Phenotype Ontology, MP_0001899)
Link: http://www.informatics.jax.org/searches/Phat.cgi?id=MP:0001899
